carbohydrate biosynthetic process
Gallus gallus, Gene Ontology annotations

The chemical reactions and pathways resulting in the formation of carbohydrates, any of a group of organic compounds based of the general formula Cx(H2O)y.

Identifier: GO:0016051
Synonyms: anabolic carbohydrate metabolic process; anabolic carbohydrate metabolism; carbohydrate anabolism; carbohydrate biosynthesis; carbohydrate formation; carbohydrate synthesis
Parent terms: is a carbohydrate metabolic process; is a biosynthetic process
Child terms with annotated genes: polysaccharide biosynthetic process (14); oligosaccharide biosynthetic process (7); alditol biosynthetic process (3); monosaccharide biosynthetic process (25)
Aspect: biological process
Evidence codes: IEA electronic annotation

Genes annotated directly: involved in, IEA (10):
- LOC101747844 (carbohydrate sulfotransferase 9-like)
- A0A8V0YCD9
- CHST13 (carbohydrate sulfotransferase 13)
- CHST12 (carbohydrate sulfotransferase 12)
- CHST14 (carbohydrate sulfotransferase 14)
- CHST9 (carbohydrate sulfotransferase 9)
- NANS (N-acetylneuraminate synthase)
- A0A8V0Z095
- CHST8 (carbohydrate sulfotransferase 8)
- CHST10 (carbohydrate sulfotransferase 10)

Further genes annotated to more specific terms (47):
HAGH, TPI1, GAPDH, HAS3, G6PC3, GYS2, GPI, SLC37A4, GOT1, MDH1, MGAT2, GINS4, RGN, ST3GAL2, UGP2, G6PC2, FBP2, FBP1, ST3GAL4, B4GALT1, GYG2, PPP1R3C, B3GALNT1, ST6GALNAC1, CHST15,
EXT1, GYG1, PPARGC1A, PGK2, HAS2, PGP, ALDOB, SORD, RBP4, AGL, G6PC, B3GALT1, NHLRC1, ALDOC, EPM2A, GBE1, PCK1, PCK2, LOC770996, MDH2, NR1D1, PGAM1
